Organism: Mus musculus
Source: Enrichr library MGI Mammalian Phenotype Level 4 2024
Set type: genes associated with a phenotype
Resource: http://www.informatics.jax.org/

Genes (11):
- Ar (androgen receptor)
- Cdkn2c (cyclin dependent kinase inhibitor 2C)
- Dnd1 (DND microRNA-mediated repression inhibitor 1)
- Fzr1 (fizzy and cell division cycle 20 related 1)
- Inha (inhibin alpha)
- Men1 (multiple endocrine neoplasia 1)
- Ndrg2 (N-myc downstream regulated gene 2)
- Nr0b1 (nuclear receptor subfamily 0, group B, member 1)
- Sf1 (splicing factor 1)
- Sptbn1 (spectrin beta, non-erythrocytic 1)
- Trp53 (transformation related protein 53)

Set: Increased Testis Tumor Incidence MP:0006262
